# ESC/E(Z) complex

Organism: Xenopus tropicalis
Source: Gene Ontology annotations
Aspect: cellular component
Evidence codes: IBA biological aspect of ancestor; IEA electronic annotation; ISS sequence or structural similarity

A multimeric protein complex that can methylate lysine-27 and lysine-9 residues of histone H3. In Drosophila the core subunits of the complex include ESC, E(Z), CAF1 (NURF-55) and SU(Z)12. In mammals the core subunits of the complex include EED, EZH2, SUZ12 and RBBP4.

Genes annotated directly (4):
- rbbp4 (retinoblastoma binding protein 4): part of, IBA
- ezh1 (enhancer of zeste 1 polycomb repressive complex 2 subunit): part of, IBA
- aebp2 (AE binding protein 2): part of, IEA; IBA
- phf19 (PHD finger protein 19): part of, IEA

Genes annotated directly: part of, ISS; IBA (4):
- eed (embryonic ectoderm development)
- rbbp7 (retinoblastoma binding protein 7)
- ezh2 (enhancer of zeste 2 polycomb repressive complex 2 subunit)
- suz12 (SUZ12, polycomb repressive complex 2 subunit)

Identifier: GO:0035098
Synonyms: Extra Sex Combs/Enhancer of Zeste complex; polycomb repressive complex 2; PRC2 complex
Parent terms: is a PcG protein complex; is a histone methyltransferase complex
